PMC11042502__F2
Homo sapiens, Harmonizome dataset PFOCR Pathway Figure Associations 2024

Fructose impairs fat oxidation: Implications for the mechanism of western diet-induced NAFLD (Pathway Figure Optical Character Recognition, )

Study: PMC11042502
Link: https://pfocr.wikipathways.org/figures/PMC11042502__F2.html
Set type: pathway
Association: protein-pathway associations extracted from figures in published literature
Measurement: association by literature curation

Genes (12):
- ACAA2 (acetyl-CoA acyltransferase 2)
- ACAD9 (acyl-CoA dehydrogenase family member 9)
- ACADL (acyl-CoA dehydrogenase long chain)
- ACADM (acyl-CoA dehydrogenase medium chain)
- ACADS (acyl-CoA dehydrogenase short chain)
- ACADVL (acyl-CoA dehydrogenase very long chain)
- CD36 (CD36 molecule (CD36 blood group))
- CPT1A (carnitine palmitoyltransferase 1A)
- CPT2 (carnitine palmitoyltransferase 2)
- ECHS1 (enoyl-CoA hydratase, short chain 1)
- HADHA (hydroxyacyl-CoA dehydrogenase trifunctional multienzyme complex subunit alpha)
- HADHB (hydroxyacyl-CoA dehydrogenase trifunctional multienzyme complex subunit beta)
